Organism: Homo sapiens
Source: ChEA3 tissue library, circulatory
Content: genes co-expressed with the factor in samples of this tissue

Co-expressed genes (300):
ZNF674, KIR3DX1, PGBD4, PIAS2, SAG, ZNF665, TOGARAM2, HYKK, TCEANC, ZNF383, NANOG, SUZ12P1, ZNF891, NPFFR1, FBXO48, SEC14L6, TSPAN19, CA5A, MCF2L2, LRRC74B, ZNF713, METTL21A, C3orf70, GPLD1, RP11-307A17.2,
MDM4, RP11-111M22.2, HSPBAP1, SLC14A2, ZNF493, NCMAP, EML6, LCN15, ZNF568, KLHL33, FAM227A, CYP4F8, NUGGC, ZNF566, ZNF826P, SFXN2, GPR85, FAM221A, WDR31, GYG2P1, ARIH1, CHRNA7, AP003068.18, SEPTIN14, OPRD1,
ZNF556, ERBB3, CATSPERG, RNASEH2B, MMS22L, HLA-DQA1, TFAP4, MYO18A, PLXDC1, ZNF382, GIPR, ZNF660, CTC-281F24.3, CATSPER2, RSKR, SH2D3A, SLC35E3, GPR83, RP11-169L17.3, RO60, PDE6A, COL10A1, DNAL1, NCOA1, GDAP2,
ZNF273, CROCCP3, ZNF101, RP5-1000K24.2, CYP3A5, CHRM5, EXOSC6, LILRA2, ZC3H12D, FRRS1L, C5AR2, TRMT9B, ZNF7, RHD, CCR4, KCNA7, DMAC2L, FBXO27, ZNF652, ANKS4B, HYCC2, ZNF844, SCAND2P, AKAP5, RC3H1,
DENND2C, UGT1A1, UQCRHL, SCIN, ZNF540, RP11-74M13.4, CA5B, ZNF431, PTBP2, RP11-10O17.1, MEIOC, ZNF570, ETFBKMT, ZNF419, CFAP92, PTGES3L, RP11-648O15.1, PTAFR, ZNF385D, TRAPPC2, CEP43, CDC20B, TMEM236, RP5-1198O20.5, HACE1,
C15orf40, TNRC6B, ATXN3, ZNF829, ABHD18, NAPG, CSMD3, SRGAP1, STXBP4, ZBTB8B, GTF2IRD2, ZNF835, SLC27A5, UPB1, C2orf81, SLC24A4, FBXL20, CCDC30, ADGRD2, AP4S1, ALG14, ZNF121, SEC14L5, FAM106A, ZNF234,
LRRC19, TCF23, DPY19L1P1, ZNF793, ADCY2, TMEM116, GCNT3, GPM6B, C12orf60, RPS6KA5, TTC39B, AVIL, AC156455.2, CNOT2, TRIM72, MRPL42, XPNPEP3, HCAR1, RP11-762H8.2, DISP2, ASPA, GSTO2, SRGAP3, SSTR2, RP11-454F8.2,
ASB3, ZNF490, RP11-231P20.2, AMY2B, SACK1F, MAP3K13, SHISAL2A, ZNF224, TCEANC2, CA13, ZNF506, ETNK1, PRDM7, ILDR2, GLB1L3, KIF6, UBE2W, SPIB, GREB1, GANC, MTHFD2L, ZNF774, ZBTB20, CARF, ZBTB25,
ZNF333, PAPOLG, CFAP68, RP11-286N22.8, TRIM13, SPPL2A, WFDC1, PDE1B, ZNF788P, SLC35A3, ZNF714, ZNF773, KLHL28, AC008132.13, CTCFL, ZNF320, VENTX, BDH1, KCNJ15, ZNF969P, RFFL, SDK2, MYO15A, PPM1K, SLC30A2,
PLA2G4D, TSLIG3C, TLK1, PCDHA10, TPTE2P2, ZNF8, SLC25A16, CYP1A2, ZNF440, ZNF345, SLC4A5, CHST12, TYW5, TMEM33, GPR155, FSD2, UBE3D, SLC30A4, AC010287.1, IZUMO1, INO80D, ZNF396, NIBAN3, FOXP2, C8orf44,
KRABD5, ABRAXAS1, ZNF37BP, ZNF680, MGAT4C, HINFP, RP11-229P13.2, ATP1B2, ARL17B, SMYD4, PLEKHA5, RUFY2, TMEM266, LCLAT1, CHDH, DLEU1, LGI1, TRIM73, ANKRD20A19P, SPN, GADL1, ZNF662, ALG10B, GABPB2, ZNF611,
CDKL1, ZFP82, CAPS, RBM12B, RP11-462B18.1, ZNF780B, MOGAT3, CEP44, EPS15, NCAM1, THAP5, WDR17, GTF2IP7, INTS6, ZNF546, DCUN1D1, CTD-2311M21.2, CEP57L1, DCHS2, C4orf36, KANSL1L, FLVCR1, ACVR2B, MAPKAPK5, CFAP97D1

Transcription factor: ZNF527 (zinc finger protein 527)
